Organism: Homo sapiens
Source: Harmonizome dataset Pathway Commons Protein-Protein Interactions
Set type: interacting protein
Association: protein-protein associations from low-throughput or high-throughput protein-protein interaction data
Measurement: association by data aggregation

Genes (559):
MAPK8 CALM1 USE1 WASH2P ANKZF1 IL4 FGD4 GM2A RUFY1 IL4R HAX1 SNAP23 XPOT RBX1 AHCYL1 ATP6V1C2 SEPTIN7 VPS37B MAD2L1 ZNF407 SND1 SCARB2 ERGIC2 RAP1GDS1 SRXN1
UBC PMF1 STX7 SMAD4 CHP1 RAB2A VKORC1 KNTC1 CLN5 CKAP5 PRKCZ RAB20 SEPTIN10 PRKCB SNTB2 PRKAR2A SMC3 GOSR2 PRKD1 PLEK2 STAT1 SEPTIN9 SNX15 BLOC1S1 GAPVD1
GADD45GIP1 NCAPG CEBPB SHD KHDRBS1 CDIPT STK39 CEBPZ EPB41L5 SCFD2 NF1 RABL2A MYO6 PPP1CA RAB9A PITPNM1 ARHGAP1 LYN OXSR1 CHMP6 ARL5A CLPB EHD1 PTPN11 LANCL1
STEAP3 VAC14 WASHC4 ARCN1 PDE12 SEC61B PTPRC ZFPL1 CLTA STXBP2 SACM1L GNAQ DNM1L ATP6V1H SH3BGRL EXPH5 MOB1B AKT3 ARL6IP1 IL12A MOSPD2 FCER2 SNX3 MAPK7 H3C15
ARHGAP8 RSU1 LIN7C VASP ZWILCH SKP1 RRAS2 MAP2K2 EPHB2 SEC22B NEK6 PCYOX1 MAPK15 SH3BP1 ARAP3 ARFGEF2 NF2 ITPK1 SPC25 YKT6 TTI1 TTC19 PRKD3 IGBP1 SNX14
VAMP3 MAP1S NSF RALB COPB1 LAMP2 CDC42BPG VPS28 AP3B1 VPS25 TRIM24 RRAS ERBB3 ZNF92 VPS35 VPS45 FNBP1L MAPKAPK2 SNAP29 BCAP31 WLS DUSP3 EXOC3 APPL2 SNX13
RAP1A HTT RAB18 GRTP1 VPS52 NKIRAS2 RHOG PDCD4 DYNC1I2 RIC8A EXOC6 PTPN2 SCAMP4 ARFRP1 PPM1B VPS18 NFKB1 WWP1 DOCK1 RANGAP1 PTK2 PRKCA PIAS1 SIGMAR1 STK38
NCOA3 WDFY3 STAT2 HLA-B WASHC5 SH3GLB1 RB1 OSBPL3 VAPB PPT1 SNX5 COPB2 CASK RAB25 PHLDA3 MRAS PRKDC SNX1 ANKFY1 NAPG PICK1 FLII ERBIN TAP1 SNX2
RPS6KA5 RAP2B STX5 TSC1 PTP4A1 CISD2 PRKCH STAT3 TAOK3 KLC1 SLC30A9 NAPA RAB5A PTK2B SCAMP1 TNFAIP8 CIB1 CPLX1 USO1 EP300 ANAPC7 VPS26A IRF4 PRKCE TYK2
GBF1 DSTN VAPA GOLPH3 ATP6V1E1 CDK5 ZBTB2 MAVS MAPK6 PGGT1B BIN1 PDZD8 TJP2 PSEN1 TRAPPC5 GDI2 JAK1 WDFY1 CDC42 MAPK13 IFNG SFT2D2 NAAA PPP2R1B BLOC1S2
ECSIT NUDC TUBGCP2 ARL2 OSBP MVP PSAP PIAS3 TLN1 SMC1A HAUS3 ARF6 STX17 ARAF GOLT1B USP9X EGFR RAB7A IRF9 SH2D3A IST1 PLEKHF2 VPS33B COPZ1 COG3
ERLIN2 CDC42SE2 DOP1B ARL8B UNC93B1 SNX4 MAP2K3 RINT1 EEF1A1 NRAS ZW10 PRKCI ANXA6 PRKAG1 CALR PCTP JUN PGAM5 DOCK5 TAOK1 CREBBP DAZAP2 RHOT1 RHEB DGKQ
STAT5B EHD4 DYNLRB1 GOLIM4 TSG101 PDS5A VPS29 NAGLU TBC1D1 SNX27 GALC SEC24A ILK CSNK1D ARHGEF2 DCTN2 COG4 DYNC1LI1 EXOC8 ABR RHOT2 BNIP1 PTPN6 STX3 STOML2
SYNJ2BP LITAF GOSR1 ARHGAP18 TBC1D9B RAB5B TGFBRAP1 PACSIN2 CDC42BPB STX18 RHOA ATR AGK RCN3 STX4 MON2 TP53 VPS39 COG5 NCSTN STX12 YIF1A LAMTOR3 TRIM28 GOPC
ROCK1 RMND1 RAB43 USP8 PRKCQ ACSF2 STXBP3 IL12RB2 SCYL1 PRKAB1 GBA1 PARP14 NCOA2 PRKCD AP3M1 TBC1D10B GTPBP1 AP2A1 ZNRD2 ARFGEF1 ATP6V1A ARHGAP17 SEPTIN8 ELMO3 OSBPL8
ERGIC1 VTA1 OSBPL11 RPS6KA4 CLASP2 ATP6V0C ARL15 MAP2K4 NCOA1 LAMP1 SEL1L REPS1 PRKAA1 RAC1 TAP2 AP2B1 PIK3R1 BAIAP2 MAPK1 ADRM1 XPO7 VRK1 HAUS1 RAB1B HRAS
BLOC1S4 VPS16 PHLDA2 GOLPH3L KIF11 TXLNA SEC61A1 SH3GLB2 CUX1 ARHGEF1 VPS11 CSNK2A2 RAB8A PDS5B ACAP2 GPRC5A SNX7 GOLGA7 EPB41L2 TRAPPC3 ATP6V1D TELO2 AP3S1 AP2A2 PTPN1
PLEKHA1 TRAPPC4 HIP1R EXOC1 STAT5A DTNBP1 ANXA2 NEK9 FGD3 LSG1 PSAT1 VPS33A SNX17 IFNAR1 SNX12 LEMD3 MAPK3 JAK3 RANBP1 URGCP SCAMP2 ARHGEF10L CAB39 HOOK2 CDK11A
EXOC4 STAM FIG4 SYK TAGLN2 IL12RB1 KLC2 ATP6V1B2 KIF5B SFPQ PPP2R2A SNF8 TBC1D15 LRBA AKT2 KLC4 SMAD2 IL13RA1 SCAMP3 HOOK1 RAD23B MCM2 CLCN7 PPM1G PLA2G4A
SEC31A SGK3 TBK1 COPE DYNC1LI2 SH3GL2 RELA PIK3R4 RIN1 ETS1 DYNLL1 HGS XPO4 GNA11 TMED1 PTPN9 TNK1 RAB1A RAB35 RLIM SNX6 PRKCG PITPNA NUBP2 MTOR
RHOF STARD7 PLIN3 VPS36 SNX9 CEBPE SELENBP1 SNAPIN NEDD1 SEPTIN2 AP3D1 CDC23 TBC1D17 SEPTIN11 SNX8 EXOC2 CHEK1 AP1S1 MYOF CTSA SMC4 RAB21 MVB12A TBC1D4 EXOC5
RALA PRKD2 RPS6KA3 GSK3B API5 RAB3GAP2 RAB13 NEU1 SDF4 SEC61G DIAPH1 SUMO2 AP2M1 VPS51 AKT1 ANXA9 JAK2 FERMT1 SRC ATG3 ABI1 EXOC7 CDK1 ARHGEF26 RPS6KA1
STING1 TM9SF1 NMI MAPK14 PIAS2 NIBAN2 IL12B IL2RG HIP1

Gene list: STAT6
signal transducer and activator of transcription 6, interleukin-4 induced. The protein encoded by this gene is a member of the STAT family of transcription factors. In response to cytokines and growth factors, STAT family members are phosphorylated by the receptor associated kinases, and then form homo- or heterodimers that translocate to the cell nucleus where they act as transcription activators. This protein plays a central role in exerting IL4 mediated biological responses. It is found to induce the expression of BCL2L1/BCL-X(L), which is responsible for the anti-apoptotic activity of IL4. Knockout studies in mice suggested the roles of this gene in differentiation of T helper 2 (Th2) cells, expression of cell surface markers, and class switch of immunoglobulins. Alternative splicing results in multiple transcript variants.[provided by RefSeq, May 2010] (NCBI Entrez Gene Database, 6778)
Link: http://www.ncbi.nlm.nih.gov/gene/6778
